microRNA set: membrane depolarization (GO:0051899)
Species: Mus musculus
Database: miEAA, GO Annotations indirect mature

microRNAs (76):
mmu-miR-466l-5p, mmu-miR-466k, mmu-miR-344-3p, mmu-miR-3089-5p, mmu-miR-1958, mmu-miR-140-5p, mmu-miR-7b-5p, mmu-miR-1971, mmu-miR-19b-3p, mmu-miR-5127, mmu-miR-302d-3p, mmu-miR-1195, mmu-miR-340-5p, mmu-miR-295-3p, mmu-miR-3087-3p, mmu-miR-1981-5p, mmu-miR-130b-3p, mmu-miR-200b-3p, mmu-miR-344c-3p, mmu-miR-3471, mmu-miR-150-5p, mmu-miR-297a-5p, mmu-miR-3110-5p, mmu-miR-1199-5p, mmu-miR-466f-3p,
mmu-miR-26a-5p, mmu-miR-125b-2-3p, mmu-miR-200c-3p, mmu-miR-425-5p, mmu-miR-9-5p, mmu-miR-152-3p, mmu-miR-19a-3p, mmu-miR-130a-3p, mmu-miR-343, mmu-miR-1192, mmu-miR-301b-3p, mmu-miR-204-5p, mmu-miR-138-5p, mmu-miR-466d-5p, mmu-miR-509-5p, mmu-miR-301a-3p, mmu-miR-302a-3p, mmu-miR-709, mmu-miR-324-3p, mmu-miR-145a-5p, mmu-miR-17-5p, mmu-miR-1927, mmu-miR-466i-5p, mmu-miR-684, mmu-miR-302b-3p,
mmu-miR-211-5p, mmu-miR-16-5p, mmu-miR-125b-5p, mmu-miR-216b-5p, mmu-miR-203-3p, mmu-miR-1896, mmu-miR-148b-3p, mmu-miR-122-5p, mmu-miR-294-3p, mmu-miR-672-3p, mmu-miR-128-3p, mmu-miR-5125, mmu-miR-467f, mmu-miR-105, mmu-miR-710, mmu-miR-669c-3p, mmu-miR-466q, mmu-miR-878-5p, mmu-miR-148a-3p, mmu-miR-155-5p, mmu-miR-3067-5p, mmu-miR-5135, mmu-miR-291a-3p, mmu-miR-3470b, mmu-miR-876-3p,
mmu-miR-495-3p
